Organism: Homo sapiens
Source: Harmonizome dataset Allen Brain Atlas Prenatal Human Brain Tissue Gene Expression Profiles
Set type: tissue
Association: gene-tissue associations by differential expression of gene across tissues
Measurement: gene expression by microarray

High expression (1176):
ART5, OTOA, SOWAHC, TNR, SEMG1, PAFAH1B3, POLR3D, OR8K5, PHETA1, HR, INSIG1, LINC01312, NTF3, BMP1, LOC100130815, MAST1, LINC01590, MSMO1, MFSD6L, DLG3, TRPC5, GPRIN2, MDGA1, DENR, P2RY4,
RASSF2, LRRC74BNL, TSTD2, SEH1L, SLAMF6, GNAO1, HSD17B7, NDST2, ANXA2R, FDFT1, TMEM62, TMIGD2, TDRD7, TAL2, SLC52A2, LOC392352, FLJ40712, TBCCD1, RHOQP3, OR13J1, MRRF, OR2F1, KHK, MYCN, RTL4,
SSTR4, ZSCAN1, DHCR24, TUBA3E, RAB29, OSTN, PAX1, ZC3HC1, JMJD1C-AS1, MOK, MAN1C1, EMID1, MVD, LOC440180, PACSIN2, UBQLN1, TUBB2B, SLC25A45, RNF182, ACSS2, AGAP2-AS1, ZNF749, CPN2, OR2T1, FAM47B,
ZNRF2, RASL10A, TUBAL3, MASP1, DKFZP434A062, INHBE, ZNF30, GFRA3, MIEF2, SRRD, GPR142, ZBTB7C, RABEP2, LOC100286946, OR52N5, LSS, KRT33B, ARL15, KRT34, DNM1, ASCC2, COQ4, SLC61A1, ZFP64, ETV5,
POU6F1, SERPINA10, KLHL33, SLC26A6, NFIL3, ARHGEF11, IL36RN, BBC3, LRRC47, UBL4A, REP15, ZNF202, EPHA6, SLC22A12, SLC34A1, TUBA1C, QNG1, RRM2B, LOC100132644, NOL10, MC5R, JAG2, DOHH, ATP1A1, AKR1B10P1,
CSRP2, MBD1, CCDC42, PCYT2, KLHDC7A, TRIM72, SREBF2, KRTAP21-1, ADCY7, ZBTB42, ZFP91, ARPC5, ATP1A3, KRTAP13-2, SNAI1, FADS2, BAZ1B, ATP1A4, PLPP4, BCL6, ARHGAP8, SLC5A10, LAGE3P1, TAF7, XYLB,
BLK, LZTR1, HSD17B7P2, MAPK12, CYP2A13, ATP5PB, LRP12, WNT9A, CRYBB3, ACAT2, LOC441455, LOC100289290, C1GALT1, NAP1L4, NAPRT, KRTAP2-3, RORC, OR5H1, SH2D7, IL27RA, C1QTNF12, ZNF623, TTLL12, MPV17L2, RAB4B,
S1PR3, HPS4, OR1J4, HERC3, STXBP5, WNT11, NBPF7P, LPL, CAMKK1, DRICH1, BPHL, QTRT1, MIP, VPS16, HOXC11, NTMT2, OR9G1, PBX1, DCAF10, CCL15, PI3, ITPR1, SP7, WDR20, SLC7A5P2,
ARHGAP45, CCDC83, TNNT2, RABGGTA, LY6E, ZBTB22, DEFB129, NHSL3, AGFG1, CRYGS, KRTAP2-1, HTR3D, FNIP1, CACNG4, FAM86JP, PRG3, SLC25A22, NELFB, RPUSD1, MYOD1, OR51D1, ZC3H12D, ACOX3, HCRTR1, KRT31,
CCKBR, CCDC120, COXFA4L3, PIP5K1P1, CSN1S2AP, KRTAP5-4, PTK2B, LRFN1, ZNF16, BICRA, NCR1, ALOX12P2, PTPN5, SRM, TNFRSF9, MYADML, RNASE13, TNS4, TRPV6, CLCNKA, LOC644794, ALKBH2, EDC4, RANBP9, ODAD1,
FRMPD2, HAO1, CAPNS2, CD276, INS, SPINK4, CPSF4, FAM131B, LOC100130093, PPP1R18, UBE2DNL, PTF1A, KCTD11, ADGRG5, FDPS, AICDA, NKX6-3, RPLP0, LOC650157, SYCE1, FAHD1, SHC4, SNX15, TTC22, PCDHB17P,
TIMM29, SLC39A4, SLC7A6, TRARG1, SNX19, CTF1, LINC01003, PPIAL4A, ASB10, ARMC6, PRR19, POLR2D, WDR46, PPIP5K1, EXOC2, POU2AF2, LDLR, OR2J2, SLC10A3, DUSP3, SLC39A14, RTEL1, MRPS27, ADAMTSL3, OLMALINC,
USP31, RNF183, NPY4R, AMELY, SCD5, TOR3A, LOC100132319, MARK2, APP, SMG5, SYN1, SSBP3, DTX4, PHF20, CETN1, SPOCD1, PPEF1, ATF4, KRTAP12-2, SOAT2, CLPS, GPR78, UBOX5, IL25, EEF1A1P32,
TUT1, LOC338620, L3MBTL3, NPC1, ABTB1, LOXL3, CCDC166, SCGB3A1, KRTAP10-3, ZNF17, TMEM72, GPR25, INHBA, PRSS53, PXMP4, INCA1, OR10A5, ZNF589, SLC30A4, LPAR2, EBP, LRCH4, PRR25, SLC4A5, ZBTB46,
GPRC5D, NHERF2, TP53BP1, GGN, LTBP2, AZIN2, CDSN, FZD9, OCLN, STMN2, KRT33A, LAGE3, INTS5, TMEM150C, FOXR1, ACTN3, GMEB2, DIP2C, ZDHHC2, KCNH4, TICAM1, CSN3, TNK1, PEX11G, SYTL3,
AMOT, MS4A8, PHC1, OR56B1, KRTAP4-12, ZNF814, HES7, LINC00839, SSMEM1, CSHL1, GPR119, PGLYRP1, THOP1, RNF215, NXNL2, FAM78B, MPP3, RABEPK, CYB5B, OR51B5, DYRK2, PITX3, PCDHGA7, C11orf42, IRGC,
CACNA1A, ZNF239, RALGDS, IGSF23, GHSR, FAM187B, GJB1, FAM47A, LOC100129104, BORCS8-MEF2B, LINC00938, LDLRAD4, OR9G9, TBC1D27P, GAS8-AS1, CDC50B, OR7D4, CNTN1, TELO2, DOT1L, NME3, LY6D, SPRY4, CASP16P, GUCA2A,
ODF1, TUBA3C, PSD4, HBEGF, ERCC2, HSPB6, GABRQ, FUT2, TTLL2, TUBBP6, LINC00334, LHB, PANX3, SPRR2E, OR1G1, CHST5, TAF1C, CSNK1A1L, WFDC8, DLGAP2, OR4A47, DYNC2I1, HMGCR, CHFR, THADA,
LTA, HTATIP2, KLK12, USP32P2, DHX35, SPTA1, RLN3, VAV2, TSHB, LOC284242, GPR12, PREP, CUTALP, MPC2, ST8SIA2, MZB1, RBPJL, SC5D, ARID3B, MOGAT3, ASNS, POLE, SRSF2, OR1D4, AP5B1,
RIMBP2, SLC19A2, ZNF846, TRUB2, FLJ13744, SGCA, SMAGP, ADAT1, MVK, ATP2B2, SCO2, EIF4A1P6, DEFB136, LRRC8E, LINC00668, CARNS1, IL17RD, CHCHD1, NOL4, MRPS11, BRI3BP, SLC23A3, PCYOX1, IMPG1, BHLHE23,
ARPC3P3, VSTM2B, SLC19A4P, PCDHB6, TBX10, STAG3L4, ZAR1L, LOC100131315, CD24, OVOL3, ENTPD5, NFATC4, CNKSR2, OR6C65, SNAPC2, KRTAP10-2, OR13C4, EBPL, OR6T1, PRB3, LORICRIN, TRIM51, LILRA4, KRTAP3-3, MIR205HG,
FAM124A, RRP9, DNMT3L, NEBL, ANKRD34B, GALNT10, HSD17B3, CACNG6, MRGPRD, PDE6H, SPACA1, CAMLG, MGAT4D, KBTBD13, SERPINB9P1, TRIM31, GDF7, PLEKHG2, MRTO4, ZKSCAN4, RAB35, CYP2B6, SLC22A20P, SPEM2, PRSS42P,
CAP1, KREMEN2, PIP5K1A, MTMR12, TUBA3D, BBS7, TNFSF14, C3orf22, MAFG-AS1, SPRR2C, ZNF840P, PLA2G6, DHCR7, PPID, GHRH, CYP17A1, TUBA4B, CTDP1, SEL1L, SETP10, CLUH, SMIM1, TTF1, FAM171A2, NMRK2,
PRSS8, SAT2, MYEOV, MAPK11, CLDN7, YRDC, CDK3, TIPE3, BAX, TCL6, SMAD2, PTGES2-DT, DOP1B, FLJ45248, SLC25A3, PKDCC, AP1B1, PGLYRP4, NEO1, OTC, CUL7, PASK, LYSMD2, MAP2K7, FLVCR1,
MRPL52, MYO5BP2, NSDHL, ZNF544, SIRAL1, CIMAP1A, TMEM185A, KIF18B, PTPN7, RPL13AP20, PTPN2, ACLY, SHC3, AKAP4, ZBED4, HES4, ISM2, JUP, TBC1D14, OR2S2, GPAT2, SERHL2, SNX18, C2CD4A, AHCY,
PPP3CC, FBXL8, POTEI, SAC3D1, SPATA9, LRRC4B, DCTPP1, FAM163A, NLRP8, OR52A1, OR56A5, KLC2, KDM5D, MAPK8, BEX3, ADAMDEC1, ERGIC1, HMHB1, COL6A1, LOC643085, BID, LINC00852, COL27A1, RFLNB, MED18,
TDRKH, PPIA, FBXL19-AS1, MYADM, EIF4A1, SRPRB, PRXL2A, KLHL29, ZNF584, REG4, BZW2, DGCR2, KLHL15, KLF8, NAXD, STK32B, TSLP, GRP, ZNFX1, SLC24A2, OR8H1, ANKRD27, PCIF1, SEMA4B, EIF3B,
ARHGAP27, ESPNL, GDF10, FOXA3, SOX18, OR8G2P, STAT2, NSUN5P2, IMPDH1, ZNF250, LIPI, DUSP28, DPY19L2P4, ALG12, DDX21, LOC100418883, ZNF799, VWCE, MRPS34, BSPRY, FTSJ1, TRPC4AP, DPYSL3, FFAR1, RASGEF1C,
PDCD2, SPANXN2, FAM89B, KIAA0753, PRSS36, ITIH1, POU3F1, SSU72P1, LINC00482, MEN1, DLK2, THEMIS2, MARCHF8, SLC67A1, LOC346329, NOP56P2, NTRK3, CSNK1D, RSPH6A, OR1F2P, TCP11L1, RHNO1, CSH1, C12orf56, MICU1,
MRTFA, RFX1, PDZD4, OR52W1, PGAM5, RGS11, RETREG3, OR2M1P, PALM3, ZNF703, LRRC27, HDAC9, PTPRO, CTSE, KLK14, CLEC12A, PTGER1, MYO5B, TMEM102, ZNF605, DGKQ, RAB40C, OR7G3, OR10R2, FUT5,
ICOSLG, ZAN, SCGB1C1, ASB16-AS1, UBE2E3, TRIM62, TMEM198, B3GNT2, UTP11, HTRA2, GJB3, HIP1R, KYAT1, FEZ2, HMX2, VPREB3, ZNF354A, PCBP1, NRL, CHST13, CXCL5, KRTAP5-AS1, ESRP2, ITPA, CCDC51,
TNRC18, NKX1-2, HSD11B1, F7, SRC, CENPBD2P, NCK2, ACTL10, ST3GAL1, HARBI1, OR5B17, OR4C15, OR5A1, GALNS, TRPV5, ZNF10, MON1A, TPSD1, KCNJ4, OPN4, RBM33, TAPT1, ATOSB, TSPAN32, CR2,
SRGAP2C, PTCD1, LINGO4, CNPPD1, ANKH, KRTAP26-1, KLF10, PABPC1P2, ZNF674, SLC29A2, RAET1K, OR5M8, C9orf78, OGFOD1, IYD, PPP6R2, CARS1, SPATA12, SRF, LVRN, HAUS7, MRGPRE, ENDOG, FLJ38379, TAS2R45,
ZNF648, SCGB2B2, EIF4A1P4, TAS2R40, DFFB, TNFRSF21, OR2B11, HOXC4, OR6N1, IDH1, UTS2R, KIAA0408, LOC90784, DISP2, LIG3, GMPPA, GAS6, AP4M1, FSCB, LOC100131943, TTC27, FATE1, ASMTL-AS1, KRTAP5-6, SWT1,
SIRPB2, LOC402644, SLC37A4, DCST2, KRTAP10-8, MS4A6E, USP32P1, PRCC, LY9, ADGRB2, KAT2A, ZNF99, KLK7, NFKBIE, TXNDC2, LOC439951, KRTAP20-3, VWA3A, ITGB6, DDX18, OR11H12, NEUROG3, LRRC37A6P, CNKSR1, TMEM184A,
ZNF333, PCDHA3, TREML1, UBE2E2, LINC00663, GRAMD1A, LOC401480, STK16, RPL9, INTS15, TBX22, PIGQ, CACFD1, NUTM2E, EFNA2, CYP4F8, MEF2C, TADA2B, KLHL26, GTF3C2, SLC9A2, PCYOX1L, WDR45, NR5A2, LBX2-AS1,
ERICH1, B9D2, MRGPRF, MST1R, ZNF121, SH3BP2, MTMR4, ZNF324B, OR13C8, CPPED1, ZNF844, FGF22, MON1B, CCBE1, MAS1L, RCC1, PCNX3, KRTAP12-1, BEND3P3, OR10J3, CCR2, IZUMO2, TRIM51G, PUS7, TSC22D1,
BRD3OS, EVC, CYP2C8, PLK3, CLDN4, GDNF, FTCD, TAAR8, TYRO3, GPAT4, CXCR3, UBTFL1, ADRA2B, KRTAP1-4, CCIN, SH3GL2, LRIG2, ERICH6, TMOD2, TMSB4XP8, TUBA8, ESYT2, RDH14, HMGCS1, FIMP1,
KRTAP15-1, SPHK2, ILF2, SOBP, LIMCH1, PARG, FAM174C, YARS1, LETR1, KCTD13, IGFN1, SLC35F2, RFPL4A, CFAP263, POLR1A, C1orf159, MCAT, LCE4A, MFAP3, ZNF358, ABL2, FHIP1A, TUBB4A, RGS9, C2orf42,
AGPAT4, RNF113B, FASTKD4, RAD51D, HPS6, ANO9, ABCC2, LOC732272, CPB1, ZBTB11, DHRS1, PRR7, DBX1, EBI3, ARHGEF3, TSPAN14, BYSL, CCDC192, CD3E, ACBD4, BSCL2, SEMG2, CELF3, LALBA, OR4D11,
LENG8, OR2T34, TNFRSF13C, LOC100289230, TRIM11, RAB43, TADA2A, REEP6, LPAL2, SPRR2D, ZBTB34, LRRC66, LINC01559, KISS1R, LRRC38, DDX43, SLC25A46, OR5F1, GRK1, CAPN13, PIGW, EEF1A1, OR10V1, TRIM22, APH1A,
IL17RE, SEC14L5, NYX, LOC100130691, KRTAP20-1, MTCP1, AMER3, NIPSNAP3B, EARS2, LOC100288560, C1orf50, MAP1S, ULBP2, CCNQ, PRAMEF1, UPB1, PTPN3, CNOT12, NLRP14, CEACAM19, AARS1, NMUR2, EVX1, LCNL1, RRH,
EEF2, KCNG4, NARF, UXS1, KRTAP17-1, CCNQP1, FERMT2, ZNF676, OR10K1, NEURL3, CAPN5, PHLPP2, AP1S1, SHOX, ANO7, AP1G1, LINC01116, PRSS57, TK2, KCNJ15, HHIPL1, KISS1, MAPK3, INPP4A, ANKRD53,
OR10AD1, OR8D1, DEFB115, GAREM1, LINC02870, LYZL1, FPR2, KDM2A, NAAA, CHCHD4, ZBP1, CERS3, RRN3P2, PGAP6, DOK5, TMEM151A, METTL4, HTT, POLR3K, RAB1B, C1QBP, OR5K4, GPR132, ATG16L2, LOC644422,
KRT39, TKT, NPHS1, BCORL1, GRAP2, UVRAG, FLJ21408, STRN, OR4X1, GIPR, NEURL4, YWHAEP5, ZNF738, SPNS2, UCHL1, KIF3C, TRIM60, LOC100131471, CYP2B7P, OR51I2, MTMR3, OGFR, GNRH2, SCYL1, OR2AG1,
TUBAP2, DNASE1L2, EHD1, NKAIN1, MAP4K1, KCTD14, ACTN2, IRF4, DOK3, SLC12A9, OR10H1, FAM117B, GALR3, GH2, LOC644172, ADIPOQ, LOC100129434, MTHFD1L, MEAK7, TRIM51EP, SPINK7, TENM4, KRTAP10-6, SPIRE2, MAGEC2,
TMEM167B, MGAT1, ZBTB18, SBF1, TMEM105, PRAMEF12, OTOR, HPDL, PRSS54, SLC44A3, SIRAL2, RPLP2, TSSK1B, ADISSP, TMEM121B, CERS4, LY6G6C, ALKBH7, PPIAP26, BSND, FBXO24, SSBP2, EXOSC5, RHO, RELA,
A1BG

Low expression (427):
PSMA3-AS1, CLGN, BTG2, CDC26, ANKRD20A12P, HSP90B1, SLC16A6, UNC119B, AIF1, ANKRD20A13P, SPTLC2, ANKRD20A8P, SLC16A6P1, BACE2, ANKRD20A3P, CGNL1, LXN, IFT70B, NUCB2, TRIL, HAVCR2, RNASEL, TMT1A, H3-5, LINC00515,
BARD1, ARHGAP28, HS2ST1, PHLPP1, CCDC88B, KCTD8, CHCHD7, ANKRD20A11P, CD74, SYTL2, LUZP1, GPR34, C14orf132, DSP, DYNLRB2, CCDC91, ZNF484, LPAR4, BCL6B, PTAFR, NEXN, INPP5D, TCEANC2, ERCC6L2, LST1,
UTRN, EVI2A, TMEM254, PDK4, ZNF22-AS1, RPGR, LPAR6, UBXN4, RHBDL3, HBG1, BCL2L2, RGS16, DHRS3, LY96, CBX5, ATXN3, BPGM, H3-3B, CNN2, STARD13, SLC7A7, MYT1, DNMT3A, PDZRN4, MGST2,
CCDC152, DHRS4-AS1, PLSCR1, AOPEP, PON3, CAVIN2, MGST1, SCAF11, CFAP300, SRPK1, UFSP2, NLRP3, OLR1, TSPAN15, IBTK, RWDD1, HBB, CCNT1, PLB1, PLEK, ATP2B4, POC5, IKZF1, C1orf162, CCDC148,
ITIH5, TSHZ1, HPGDS, SFMBT1, MTUS1, PPP1R3B, IGSF11, PDE11A, FCGR3A, PIGP, STX16, SLC25A37, PDE8B, HLA-DRA, SPP1, GJA1, PLXDC2, IFI44L, COLEC12, UBTD1, TNFRSF11B, CASP7, OMG, MYH7B, ENPP2,
TLK1, FYB1, MEIS1, SLC39A8, CHAF1B, EGFEM1P, MYBL1, ARHGAP6, CNTNAP2, TNS3, WDFY4, CARMIL1, SLC15A3, EMCN, MNDA, NPL, CYBB, RORA, WEE1, TREM2, MIB1, ALAS2, OIP5, BEND5, SNX12,
KRR1, IL6R, STXBP3, TPTE, SEMA6A, SERPINF1, IGSF6, NCAM2, KCNH8, DENND5A, TBL1X, CD36, UBE4A, ADD3, ITSN2, GMFG, HLA-DMB, SLC25A43, PLAAT3, LOC729305, NFE2, PPP1R3E, SELENOK, FNDC3B, HBA2,
CNPY4, IFIT2, ASH1L, SERPINB1, CTSK, FPR1, LUM, PCDH18, PRRC2C, POC1B, C5, SLCO2B1, APCDD1, TAPT1-AS1, SNX2, HSPA2, PLCB4, C3orf70, KIF1B, LINC00926, LYN, PLA2G4A, WIPI1, NBPF8, CCDC191,
ECSCR, TPGS2, PEAK1, KDSR, HHEX, CEP97, LOC100131294, LEF1, A4GALT, CBR4, LRMDA, NEMF, RGS10, MYOF, PPP1R3D, NBPF10, GIMAP4, TBC1D8B, HBZ, PTPRG, MATN1-AS1, COL12A1, IGFL2, CST3, VSIG4,
PTPRM, RTTN, GALNT1, TCEA3, NR3C1, GCH1, MDFIC, C21orf91, LOC341378, PIGA, TCIM, CITED1, GSG1L, GINM1, LINC00467, LRAT, SLC16A9, LOC730101, PABPC4L, CRNDE, PBX3, PRKG1, S100A11, RSRC1, CFAP298,
ANKRD20A9P, CWC15, H2BC12, UQCRBP1, CFAP210, MCM8, METTL15, SLC12A2, SUGT1P3, SMN2, DOCK11, URI1, UNC93B1, CHODL, TMEM123, VMA21, MTND4P12, ATP5ME, SDSL, PBXIP1, CAVIN1, CD302, PAM, HDHD2, MTARC2,
RHBDF2, ZC3H6, MERTK, CASP3, TAP1, SKAP2, LRRC39, FAM124B, NAB1, LCN2, FKBP5, TEX9, CH25H, MED4, CRTAP, ADM, IFI27L2, CNTLN, SPECC1, ENTPD1, CREM, LAMP2, PYGL, SLC25A18, MIR4435-2HG,
PTPRR, FLI1, ECHDC2, TBC1D23, ABCB1, COL5A2, CSF1R, ARL17B, TMEM184B, HIGD1B, PRR5L, RGS18, ENTREP1, SFXN5, QKI, TBC1D12, CRISPLD1, HERC5, CMTM5, NHLRC3, HBM, EFCAB11, TNFSF10, DENND2B, BCHE,
PEG10, JAG1, PIP5K1B, FAM95C, ACY3, CSF2RA, SORD, AXL, B3GLCT, ACTMAP, SEPTIN8, KCNIP2, LRRC1, HERC2P4, ANXA11, ADAMTS6, XPNPEP3, ZBTB44, HMCN1, LIN7A, TMPRSS5, RNASET2, NOAZFP, MAGEL2, ZNF326,
GFRA1, TLR7, PMP2, CALHM2, S100A8, LAMC1, STOM, LHFPL6, SCLT1, ZFHX3, B2M, DDX60L, SERTAD1, PGM3, UQCRB, TYK2, FCGR1A, DMD, TCF7L2, GALT, RAPGEF6, TEX29, ZNF217, ODR4, HBA1,
SIPA1L2, EYA4, HSPE1P7, CCDC25, FCGR1BP, CEMIP, PPM1B, LHFPL3, VWA5A, VAV3, PTAR1, TTLL7, C2CD5, SULT1E1, LRRC36, SFT2D2, A2M, ENY2, SESN3, VSTM2A, KLHL41, ATG7, TRPV2, CASP5, LILRB4,
SIPA1, STAT6, IFIH1, BTN2A2, C1QTNF2, FKRP, NBPF11, EMC2, HBG2, IQUB, CRYBG1, KLHL6, SEPSECS, DPEP2, ARL1, NUP62CL, NPAT, PLP1, SOCS1, WHAMMP3, ZMYM4, MTM1, WWOX, SSPN, ZEB1,
PRIMPOL, FRAS1

Gene set: outer CP in midcingulate cortex
